# abnormal renal filtration rate

Organism: Rattus norvegicus
Source: Rat Genome Database, Mammalian Phenotype annotations

altered ability of the kidneys to remove substances from the plasma for excretion in a specific period of time

Genes whose perturbation gives this phenotype (1):
- P2rx7 (purinergic receptor P2X 7): PMID:31630543

Further genes annotated to more specific terms (7):
Cd40, Col4a5, Ctns, Lepr, Nr4a1, Ren, Trpc6

Identifier: MP:0005556
Synonyms: abnormal kidney clearance; abnormal renal clearance
Parent terms: is a abnormal renal filtration
Child terms with annotated genes: increased creatinine clearance (1); decreased creatinine clearance (6)
